Organism: Homo sapiens
Source: Enrichr library GlyGen Glycosylated Proteins 2022
Set type: proteins carrying a glycan
Resource: https://www.glygen.org/

Genes (27):
ALCAM AZGP1 BGN CLU COL12A1 COL6A2 DSC2 ENTPD2 FBN1 FMOD FN1 ITGA2 LAMC1 LAMP1 LAMP2 LTF PAEP PSAP PTGFRN PTK7 QSOX1 RNASET2 SEMG2 SERPINA5 THBS1
THBS3 TIMP1

Gene list: G87051GH
